Bilateral tonic-clonic seizure (part 1 of 2)
Homo sapiens, Human Phenotype Ontology gene annotations

A bilateral tonic-clonic seizure is a seizure defined by a tonic (bilateral increased tone, lasting seconds to minutes) and then a clonic (bilateral sustained rhythmic jerking) phase.

Identifier: HP:0002069
Synonyms: Bilateral convulsive seizures; Generalised convulsion; Generalised tonic-clonic seizure (without specification of onset); Generalized convulsion; Generalized tonic-clonic seizure (without specification of onset); Grand mal
Parent terms: is a Seizure
Child terms with annotated genes: Bilateral tonic-clonic seizure on awakening (3); Bilateral tonic-clonic seizure with focal onset (59); Bilateral tonic-clonic seizure with generalized onset (76); Convulsive status epilepticus (9)

Genes with this phenotype in their diseases (382):
- RNU5B-1: neurodevelopmental disorder with seizures and joint laxity (OMIM:621302, 2/5)
- KCNA1: Early infantile developmental and epileptic encephalopathy (ORPHA:1934, occasional)
- COL4A2: brain small vessel disease 2A, autosomal dominant (OMIM:614483, 1/2)
- GLRA2: intellectual developmental disorder, X-linked, syndromic, Pilorge type (OMIM:301076, 1/2)
- BAIAP2: developmental and epileptic encephalopathy 120 (OMIM:621468, 1/1)
- ERCC6: De Sanctis-Cacchione syndrome (OMIM:278800, 1/2)
- NPRL3: Familial focal epilepsy with variable foci (ORPHA:98820, frequent)
- PIGY: Hyperphosphatasia-intellectual disability syndrome (ORPHA:247262, frequent)
- ARX: Early infantile developmental and epileptic encephalopathy (ORPHA:1934, occasional)
- STXBP1: developmental and epileptic encephalopathy, 4 (OMIM:612164, 2/5)
- FAM177A1: neurodevelopmental disorder with white matter abnormalities and gait disturbance (OMIM:621152, 2/2)
- ST3GAL3: developmental and epileptic encephalopathy, 15 (OMIM:615006, 1/4)
- SATB2: chromosome 2q32-q33 deletion syndrome (OMIM:612313, 1/1)
- ATP5F1D (ATP synthase F1 subunit delta): mitochondrial complex V (ATP synthase) deficiency, nuclear type 5 (OMIM:618120, 1/2)
- GABRD (gamma-aminobutyric acid type A receptor subunit delta): epilepsy, idiopathic generalized, susceptibility to, 10 (OMIM:613060); Genetic epilepsy with febrile seizure plus (ORPHA:36387, occasional)
- PIGA: multiple congenital anomalies-hypotonia-seizures syndrome 2 (OMIM:300868, 3/3); Epilepsy of infancy with migrating focal seizures (ORPHA:293181, frequent)
- SCN9A: Genetic epilepsy with febrile seizure plus (ORPHA:36387, occasional)
- PRRT2: seizures, benign familial infantile, 2 (OMIM:605751, 46/60); Self-limited infantile epilepsy (ORPHA:306, occasional); Genetic epilepsy with febrile seizure plus (ORPHA:36387, occasional)
- EHMT1: Kleefstra syndrome 1 (OMIM:610253, 7/7)
- MOCS2: sulfite oxidase deficiency due to molybdenum cofactor deficiency type B1 (OMIM:252160, 1/1)
- CDC40 (cell division cycle 40): pontocerebellar hypoplasia, type 15 (OMIM:619302, 2/9)
- ASPA: Severe Canavan disease (ORPHA:314911, frequent); Canavan disease (OMIM:271900, 5/12)
- CHMP2B: Behavioral variant of frontotemporal dementia (ORPHA:275864, occasional)
- CLN6: ceroid lipofuscinosis, neuronal, 6B (Kufs type) (OMIM:204300, 8/14)
- ARHGEF9: developmental and epileptic encephalopathy, 8 (OMIM:300607, 1/2)
- PLCB1: developmental and epileptic encephalopathy, 12 (OMIM:613722, 1/1); Epilepsy of infancy with migrating focal seizures (ORPHA:293181, frequent)
- SCN8A: Self-limited infantile epilepsy (ORPHA:306, occasional); seizures, benign familial infantile, 5 (OMIM:617080, 15/16); Myoclonic epilepsy of infancy (ORPHA:86909, very frequent); 1 more
- GNB1: Global developmental delay-neuro-ophthalmological abnormalities-seizures-intellectual disability syndrome (ORPHA:488613, occasional); intellectual developmental disorder, autosomal dominant 42 (OMIM:616973, 3/13)
- HERC1: Megalencephaly-severe kyphoscoliosis-overgrowth syndrome (ORPHA:457359, frequent)
- SPTAN1: DEVELOPMENTAL DELAY WITH OR WITHOUT EPILEPSY (OMIM:620540, 1/21)
- KCTD7: Progressive myoclonic epilepsy type 3 (ORPHA:263516, occasional)
- DYRK1A (dual specificity tyrosine phosphorylation regulated kinase 1A): DYRK1A-related intellectual disability syndrome due to 21q22.13q22.2 microdeletion (ORPHA:268261, occasional); DYRK1A-related intellectual disability syndrome (OMIM:614104, 1/2)
- SCN3A: Familial focal epilepsy with variable foci (ORPHA:98820, frequent); epilepsy, familial focal, with variable foci 4 (OMIM:617935, 1/4)
- MT-ND4: Mitochondrial DNA-associated Leigh syndrome (ORPHA:255210, frequent); MELAS (ORPHA:550, frequent)
- DEPDC5: developmental and epileptic encephalopathy 111 (OMIM:620504, 1/1); Sleep-related hypermotor epilepsy (ORPHA:98784, very rare); Familial focal epilepsy with variable foci (ORPHA:98820, frequent)
- APC2: Sotos syndrome (ORPHA:821, occasional)
- FIG4: Bilateral parasagittal parieto-occipital polymicrogyria (ORPHA:208441, frequent)
- RAP1GDS1: Alfadhel syndrome (OMIM:620655, 1/3)
- MACF1: lissencephaly 9 with complex brainstem malformation (OMIM:618325, 7/9)
- GET4: congenital disorder of glycosylation, type IIy (OMIM:620200, 1/1)
- CILK1: juvenile myoclonic epilepsy 10 (OMIM:617924, 1/13)
- MT-ATP6: Mitochondrial DNA-associated Leigh syndrome (ORPHA:255210, frequent)
- LMAN2L: intellectual developmental disorder, autosomal dominant 69 (OMIM:617863, 4/4)
- MT-TS1: MELAS (ORPHA:550, frequent); MELAS syndrome (OMIM:540000)
- PGAP2: Hyperphosphatasia-intellectual disability syndrome (ORPHA:247262, frequent); hyperphosphatasia with impaired intellectual development syndrome 3 (OMIM:614207, 1/2)
- IER3IP1: microcephaly, epilepsy, and diabetes syndrome 1 (OMIM:614231, 2/2)
- KCNQ2: Self-limited infantile epilepsy (ORPHA:306, occasional); seizures, benign familial neonatal, 1 (OMIM:121200, 11/12); Epilepsy of infancy with migrating focal seizures (ORPHA:293181, frequent); 1 more
- AFG2B: neurodevelopmental disorder with hearing loss and spasticity (OMIM:619616, 11/25)
- TEFM (transcription elongation factor, mitochondrial): combined oxidative phosphorylation deficiency 58 (OMIM:620451, 2/6)
- MT-TQ (mitochondrially encoded tRNA glutamine): MELAS (ORPHA:550, frequent); MELAS syndrome (OMIM:540000)
- ESAM: neurodevelopmental disorder with intracranial hemorrhage, seizures, and spasticity (OMIM:620371, 1/1)
- GPAA1: Neurodevelopmental delay-seizures-ophthalmic anomalies-osteopenia-cerebellar atrophy syndrome (ORPHA:529665, frequent); glycosylphosphatidylinositol biosynthesis defect 15 (OMIM:617810, 7/10)
- CAMK2B: intellectual developmental disorder, autosomal dominant 54 (OMIM:617799, 1/10)
- TCP1 (t-complex 1): intellectual developmental disorder with polymicrogyria and seizures (OMIM:621021, 1/1)
- STAT3: Isolated permanent neonatal diabetes mellitus (ORPHA:99885, frequent)
- KLHL20: neurodevelopmental disorder with early-onset seizures, facial dysmorphism, and behavioral abnormalities (OMIM:621390, 8/8)
- PACS2: developmental and epileptic encephalopathy, 66 (OMIM:618067, 6/13)
- DOCK7: developmental and epileptic encephalopathy, 23 (OMIM:615859, 1/3)
- CACNA1B: neurodevelopmental disorder with seizures and nonepileptic hyperkinetic movements (OMIM:618497, 4/6)
- HSD17B4: d-bifunctional protein deficiency (OMIM:261515, 2/2)
- CPLX1: Myoclonic epilepsy of infancy (ORPHA:86909, very frequent); developmental and epileptic encephalopathy, 63 (OMIM:617976, 3/3)
- RNH1: encephalitis, acute, infection-induced, susceptibility to, 12 (OMIM:620461, 1/2)
- COQ4: neonatal encephalomyopathy-cardiomyopathy-respiratory distress syndrome (OMIM:616276, 3/7)
- MT-TL2: MELAS syndrome (OMIM:540000); Alternating hemiplegia of childhood (ORPHA:2131, occasional)
- LMNB2: progressive myoclonic epilepsy type 9 (OMIM:616540, 2/3)
- CLCN3: neurodevelopmental disorder with hypotonia and brain abnormalities (OMIM:619512, 2/9)
- PDX1: Isolated permanent neonatal diabetes mellitus (ORPHA:99885, frequent)
- HCN1: Genetic epilepsy with febrile seizure plus (ORPHA:36387, occasional); developmental and epileptic encephalopathy, 24 (OMIM:615871, 4/6)
- MT-ND2: Mitochondrial DNA-associated Leigh syndrome (ORPHA:255210, frequent)
- EFHC1 (EF-hand domain containing 1): Juvenile absence epilepsy (ORPHA:1941, very frequent); juvenile myoclonic epilepsy (OMIM:254770, 13/23)
- AP2M1 (adaptor related protein complex 2 subunit mu 1): intellectual developmental disorder 60 with seizures (OMIM:618587, 1/4)
- EIF4A2: neurodevelopmental disorder with hypotonia and speech delay, with or without seizures (OMIM:620455, 1/1)
- RPL10: X-linked intellectual disability-cerebellar hypoplasia-spondylo-epiphyseal dysplasia syndrome (ORPHA:459070, occasional)
- PCDH19: PCDH19 clustering epilepsy (ORPHA:714652, frequent); developmental and epileptic encephalopathy, 9 (OMIM:300088)
- ACBD6: neurodevelopmental disorder with progressive movement abnormalities (OMIM:620785, 3/37)
- HNRNPC: intellectual developmental disorder, autosomal dominant 74 (OMIM:620688, 2/13)
- ACADM: Medium chain acyl-CoA dehydrogenase deficiency (ORPHA:42, occasional)
- PSEN1: Behavioral variant of frontotemporal dementia (ORPHA:275864, occasional)
- CACNB4: episodic ataxia type 5 (OMIM:613855, 3/9); epilepsy, idiopathic generalized, susceptibility to, 9 (OMIM:607682, 2/11)
- DENND5A: developmental and epileptic encephalopathy, 49 (OMIM:617281, 3/3)
- PLPBP: epilepsy, early-onset, vitamin B6-dependent (OMIM:617290, 5/7)
- EZH2: Weaver syndrome (OMIM:277590, 1/3)
- NEK1: Orofaciodigital syndrome type 2 (ORPHA:2751, very rare)
- ATP1A2: developmental and epileptic encephalopathy 98 (OMIM:619605, 1/6); migraine, familial hemiplegic, 2 (OMIM:602481, 4/8); Alternating hemiplegia of childhood (ORPHA:2131, occasional); 1 more
- MAPT: Behavioral variant of frontotemporal dementia (ORPHA:275864, occasional)
- GPHN (gephyrin): sulfite oxidase deficiency due to molybdenum cofactor deficiency type C (OMIM:615501, 3/3)
- DNM1L: DNM1L-related encephalopathy due to mitochondrial and peroxisomal fission defect (ORPHA:330050, occasional)
- YIPF5: microcephaly, epilepsy, and diabetes syndrome 2 (OMIM:619278, 6/6)
- CACNA1H: Childhood absence epilepsy (ORPHA:64280, occasional)
- CACNA1D: aldosterone-producing adenoma with seizures and neurological abnormalities (OMIM:615474, 1/2); Primary hyperaldosteronism-seizures-neurological abnormalities syndrome (ORPHA:369929, frequent)
- PDHA1: Pyruvate dehydrogenase E1-alpha deficiency (ORPHA:79243, frequent)
- WWOX: developmental and epileptic encephalopathy, 28 (OMIM:616211, 5/5); autosomal recessive spinocerebellar ataxia 12 (OMIM:614322, 6/6)
- GJA8: chromosome 1q21.1 deletion syndrome (OMIM:612474, 1/21)
- STX1B: generalized epilepsy with febrile seizures plus, type 9 (OMIM:616172, 10/29); Genetic epilepsy with febrile seizure plus (ORPHA:36387, occasional)
- CLN3 (CLN3 lysosomal/endosomal transmembrane protein, battenin): neuronal ceroid lipofuscinosis 3 (OMIM:204200, 1/1)
- FGF12: developmental and epileptic encephalopathy, 47 (OMIM:617166, 1/2)
- DEAF1: intellectual disability-epilepsy-extrapyramidal syndrome (OMIM:617171, 2/3)
- GNAO1: Early infantile developmental and epileptic encephalopathy (ORPHA:1934, occasional); neurodevelopmental disorder with involuntary movements (OMIM:617493, 1/4)
- HADHB: mitochondrial trifunctional protein deficiency 2 (OMIM:620300, 1/5)
- CCDC88A: PEHO-like syndrome (OMIM:617507, 3/3)
- TSPOAP1: dystonia 22, juvenile-onset (OMIM:620453, 1/3)
- CHRNB2: Sleep-related hypermotor epilepsy (ORPHA:98784, very rare)
- PNKP: Early infantile developmental and epileptic encephalopathy (ORPHA:1934, occasional)
- SLC1A4 (solute carrier family 1 member 4): Spastic tetraplegia-thin corpus callosum-progressive postnatal microcephaly syndrome (ORPHA:447997, occasional)
- FGFR1: Hartsfield-Bixler-Demyer syndrome (OMIM:615465, 1/7)
- CACNA1A: developmental and epileptic encephalopathy, 42 (OMIM:617106, 3/5); Lennox-Gastaut syndrome (ORPHA:2382, frequent); Alternating hemiplegia of childhood (ORPHA:2131, occasional)
- PIGT: multiple congenital anomalies-hypotonia-seizures syndrome 3 (OMIM:615398, 1/4); Intellectual disability-seizures-hypophosphatasia-ophthalmic-skeletal anomalies syndrome (ORPHA:369837, frequent)
- VPS13A: VPS13A-related neurodegenerative disease (OMIM:200150, 1/2); Choreoacanthocytosis (ORPHA:2388, occasional)
- EPM2A: Lafora disease (ORPHA:501, occasional); myoclonic epilepsy of Lafora 1 (OMIM:254780)
- SCN2A: Early infantile developmental and epileptic encephalopathy (ORPHA:1934, occasional); Self-limited infantile epilepsy (ORPHA:306, occasional); developmental and epileptic encephalopathy, 11 (OMIM:613721); 6 more
- PLCH1: holoprosencephaly 14 (OMIM:619895, 1/4)
- CEP85L: lissencephaly 10 (OMIM:618873, 2/12)
- EEF1A2: developmental and epileptic encephalopathy, 33 (OMIM:616409, 1/1)
- WDR62 (WD repeat domain 62): microcephaly 2, primary, autosomal recessive, with or without cortical malformations (OMIM:604317, 1/9)
- GRIN1: Early infantile developmental and epileptic encephalopathy (ORPHA:1934, occasional); Bilateral generalized polymicrogyria (ORPHA:208447, occasional)
- MARCHF6: familial adult myoclonic epilepsy 3 (OMIM:613608)
- SYNJ1: developmental and epileptic encephalopathy, 53 (OMIM:617389, 4/7)
- MT-CO1: MELAS (ORPHA:550, frequent); MELAS syndrome (OMIM:540000)
- UBE4A: neurodevelopmental disorder with hypotonia and gross motor and speech delay (OMIM:619639, 5/8)
- ARFGEF1: developmental delay, impaired speech, and behavioral abnormalities, with or without seizures (OMIM:619964, 1/1)
- PSPH: 3-phosphoserine phosphatase deficiency, infantile/juvenile form (ORPHA:79350, occasional)
- GLUL: developmental and epileptic encephalopathy 116 (OMIM:620806, 6/8)
- ATP6V0C (ATPase H+ transporting V0 subunit c): epilepsy, early-onset, 3, with or without developmental delay (OMIM:620465, 13/13)
- PIGQ: Early infantile developmental and epileptic encephalopathy (ORPHA:1934, occasional)
- METTL23: intellectual developmental disorder, autosomal recessive 44 (OMIM:615942, 1/3)
- MT-TC: MELAS syndrome (OMIM:540000)
- LBR: Pelger-Huet anomaly (OMIM:169400, 1/1)
- TECPR2: hereditary spastic paraplegia 49 (OMIM:615031, 2/5)
- ADPRS: neurodegeneration, childhood-onset, stress-induced, with variable ataxia and seizures (OMIM:618170, 13/16)
- HTRA1: Cerebral autosomal recessive arteriopathy-subcortical infarcts-leukoencephalopathy (ORPHA:199354, very rare)
- KCNB1 (potassium voltage-gated channel subfamily B member 1): developmental and epileptic encephalopathy, 26 (OMIM:616056, 3/3)
- PIGL: CHIME syndrome (OMIM:280000, 1/2); Hyperphosphatasia-intellectual disability syndrome (ORPHA:247262, frequent)
- GOSR2: progressive myoclonic epilepsy type 6 (OMIM:614018, 3/6)
- DMXL2: Early infantile developmental and epileptic encephalopathy (ORPHA:1934, occasional)
- IQSEC2: intellectual developmental disorder, X-linked 1 (OMIM:309530, 1/1)
- SARDH: Sarcosinemia (ORPHA:3129, occasional)
- ST3GAL5: GM3 synthase deficiency (OMIM:609056, 8/8)
- BTD: Biotinidase deficiency (ORPHA:79241, occasional)
- STUB1: spinocerebellar ataxia 48 (OMIM:618093, 3/8)
- ATP6V1A: developmental and epileptic encephalopathy 93 (OMIM:618012, 4/4)
- LONP1: Pyruvate dehydrogenase E1-alpha deficiency (ORPHA:79243, frequent)
- GRM7: Early infantile developmental and epileptic encephalopathy (ORPHA:1934, occasional)
- TREM2: Behavioral variant of frontotemporal dementia (ORPHA:275864, occasional)
- MICAL1: Epilepsy with auditory features (ORPHA:101046, very rare); epilepsy, familial temporal lobe, 1 (OMIM:600512, 12/12)
- AFG3L2: Early-onset spastic ataxia-myoclonic epilepsy-neuropathy syndrome (ORPHA:313772, frequent); spastic ataxia 5 (OMIM:614487, 2/2)
- ACTL6B (actin like 6B): intellectual developmental disorder with severe speech and ambulation defects (OMIM:618470, 1/9)
- HNRNPU (heterogeneous nuclear ribonucleoprotein U): developmental and epileptic encephalopathy, 54 (OMIM:617391, 1/1); 1q44 microdeletion syndrome (ORPHA:238769, very frequent)
- PUM1: neurodevelopmental disorder with motor abnormalities, seizures, and facial dysmorphism (OMIM:620719, 2/2)
- NDUFA1: mitochondrial complex I deficiency, nuclear type 12 (OMIM:301020, 1/3)
- PIGP: Early infantile developmental and epileptic encephalopathy (ORPHA:1934, occasional)
- AKT2 (AKT serine/threonine kinase 2): hypoinsulinemic hypoglycemia and body hemihypertrophy (OMIM:240900, 2/3)
- TRAPPC6B: neurodevelopmental disorder with microcephaly, epilepsy, and brain atrophy (OMIM:617862, 6/6)
- SCN1B: developmental and epileptic encephalopathy, 52 (OMIM:617350, 1/1); Early infantile developmental and epileptic encephalopathy (ORPHA:1934, occasional); Genetic epilepsy with febrile seizure plus (ORPHA:36387, occasional); 1 more
- SLC25A22 (solute carrier family 25 member 22): Early infantile developmental and epileptic encephalopathy (ORPHA:1934, occasional); Epilepsy of infancy with migrating focal seizures (ORPHA:293181, frequent)
- ATP6V1B2: DOORS syndrome (ORPHA:79500, frequent)
- MT-CYB: MELAS syndrome (OMIM:540000)
- SMC1A: developmental and epileptic encephalopathy, 85, with or without midline brain defects (OMIM:301044, 1/1)
- NDUFAF4: mitochondrial complex I deficiency, nuclear type 15 (OMIM:618237, 2/5)
- MAPK10: Lennox-Gastaut syndrome (ORPHA:2382, frequent)
- CIC: intellectual developmental disorder, autosomal dominant 45 (OMIM:617600, 1/5)
- ARNT2: Webb-Dattani syndrome (OMIM:615926, 6/6)
- PHGDH: 3-phosphoglycerate dehydrogenase deficiency, infantile/juvenile form (ORPHA:79351, occasional)
- POLG (DNA polymerase gamma, catalytic subunit): Alpers-Huttenlocher syndrome (ORPHA:726, frequent)
- UNC13A: neurodevelopmental disorder with speech delay, movement abnormalities, and seizures (OMIM:621456, 1/1)
- PPP2CA: Houge-Janssens syndrome 3 (OMIM:618354, 6/16)
- TUBA8: Polymicrogyria with optic nerve hypoplasia (ORPHA:250972, frequent)
- PAK3: intellectual developmental disorder, X-linked 30 (OMIM:300558, 3/7)
- KIF4A: intellectual developmental disorder, X-linked 100 (OMIM:300923, 4/5)
- MT-ND6: Mitochondrial DNA-associated Leigh syndrome (ORPHA:255210, frequent); MELAS (ORPHA:550, frequent); MELAS syndrome (OMIM:540000)
- SP110: Hepatic veno-occlusive disease-immunodeficiency syndrome (ORPHA:79124, occasional)
- CLTCL1: Congenital insensitivity to pain with severe intellectual disability (ORPHA:453510, occasional)
- CNTN2: epilepsy, familial adult myoclonic, 5 (OMIM:615400, 5/5)
- RRAGD: Kidney tubulopathy-dilated cardiomyopathy syndrome (ORPHA:73224, occasional)
- EEFSEC: neurodevelopmental disorder with progressive spasticity and brain abnormalities (OMIM:621102, 1/9)
- GJA5: chromosome 1q21.1 deletion syndrome (OMIM:612474, 1/21)
- RFX7: intellectual developmental disorder, autosomal dominant 71, with behavioral abnormalities (OMIM:620330, 1/12)
- SAMD12: epilepsy, familial adult myoclonic, 1 (OMIM:601068, 79/105)
- NBEA: neurodevelopmental disorder with or without early-onset generalized epilepsy (OMIM:619157, 12/24)
- NR4A2: intellectual developmental disorder with language impairment and early-onset DOPA-responsive dystonia-parkinsonism (OMIM:619911, 1/2)
- WARS1: neurodevelopmental disorder with microcephaly and speech delay, with or without brain abnormalities (OMIM:620317, 1/1)
- NDUFA2 (NADH:ubiquinone oxidoreductase subunit A2): mitochondrial complex I deficiency, nuclear type 13 (OMIM:618235, 1/1)
- CUX2: developmental and epileptic encephalopathy, 67 (OMIM:618141, 5/9); Lennox-Gastaut syndrome (ORPHA:2382, frequent)
- MECP2: MECP2-related severe neonatal encephalopathy (ORPHA:209370, frequent)
- UGGT1: Congenital disorder of glycosylation, type IICC (OMIM:621381, 2/2)
- SLC6A5: hyperekplexia 3 (OMIM:614618, 2/6)
- ADORA2A: Acute encephalopathy with biphasic seizures and late reduced diffusion (ORPHA:363549, very frequent)
- SYNGAP1: intellectual developmental disorder, autosomal dominant 5 (OMIM:612621, 1/3)
- PIDD1: intellectual developmental disorder, autosomal recessive 75, with neuropsychiatric features and variant lissencephaly (OMIM:619827, 1/12)
- SLC38A3: developmental and epileptic encephalopathy 102 (OMIM:619881, 3/8)
- MT-CO2 (mitochondrially encoded cytochrome c oxidase II): MELAS (ORPHA:550, frequent); MELAS syndrome (OMIM:540000)
- DNAJC5: ceroid lipofuscinosis, neuronal, 4 (Kufs type) (OMIM:162350, 1/1)
- KICS2: autosomal recessive intellectual developmental disorder 83 (OMIM:621100, 3/3)
- GLYCTK (glycerate kinase): D-glyceric aciduria (OMIM:220120, 1/3)
- CAMTA1: cerebellar dysfunction with variable cognitive and behavioral abnormalities (OMIM:614756, 1/3)
- ZMYND11 (zinc finger MYND-type containing 11): intellectual developmental disorder, autosomal dominant 30, with speech delay and behavioral abnormalities (OMIM:616083, 1/7)
- RORB: epilepsy, idiopathic generalized, susceptibility to, 15 (OMIM:618357)
- GRIN2B: developmental and epileptic encephalopathy, 27 (OMIM:616139, 1/2); intellectual developmental disorder, autosomal dominant 6, with or without seizures (OMIM:613970, 1/1)
- THOC2: X-linked intellectual disability-short stature-overweight syndrome (ORPHA:457240, occasional)
